# transmembrane-ephrin receptor activity

Organism: Danio rerio
Source: Gene Ontology annotations
Aspect: molecular function
Evidence codes: IBA biological aspect of ancestor

Combining with a transmembrane ephrin to initiate a change in cell activity.

Genes annotated directly (3):
- epha4l (eph receptor A4, like): enables, IBA
- ephb1 (EPH receptor B1): enables, IBA
- ephb2b (eph receptor B2b): enables, IBA

Identifier: GO:0005005
Synonyms: transmembrane-Eph receptor activity
Parent terms: is a ephrin receptor activity
